# regulation of miRNA processing

Organism: Gallus gallus
Source: Gene Ontology annotations
Aspect: biological process
Evidence codes: IEA electronic annotation

Any process that modulates the frequency, rate or extent of microRNA processing.

Genes annotated directly (1):
- TARBP2 (TARBP2, RISC loading complex RNA binding subunit): involved in, IEA

Further genes annotated to more specific terms (6):
BMP4, DGCR8, A0A8V0ZRA9, STAT3, BCDIN3D, LIN28A

Identifier: GO:1903798
Synonyms: regulation of gene silencing by miRNA, production of miRNAs; regulation of microRNA-mediated gene silencing, production of microRNAs
Parent terms: is a regulation of regulatory ncRNA processing
Regulates: regulates miRNA processing
Child terms with annotated genes: negative regulation of miRNA processing (3); positive regulation of miRNA processing (3); regulation of pre-miRNA processing (4); regulation of primary miRNA processing (2)
